# IRE1-TRAF2-ASK1 complex (GO:1990604)

Organism: Homo sapiens
Source: miEAA, GO Annotations indirect mature

microRNAs (84):
- hsa-miR-6851-3p
- hsa-miR-3612
- hsa-miR-6884-5p
- hsa-miR-1303
- hsa-miR-130b-5p
- hsa-miR-642b-3p
- hsa-miR-199a-5p
- hsa-miR-1224-3p
- hsa-miR-4649-3p
- hsa-miR-6893-5p
- hsa-miR-208a-5p
- hsa-miR-649
- hsa-miR-6749-3p
- hsa-miR-4254
- hsa-miR-20a-5p
- hsa-let-7a-2-3p
- hsa-miR-218-5p
- hsa-miR-3173-3p
- hsa-miR-186-5p
- hsa-miR-451b
- hsa-miR-1827
- hsa-miR-1291
- hsa-miR-4279
- hsa-miR-4722-5p
- hsa-let-7a-5p
- hsa-miR-19a-3p
- hsa-miR-7158-3p
- hsa-miR-208b-5p
- hsa-miR-665
- hsa-miR-1976
- hsa-miR-3929
- hsa-miR-6887-3p
- hsa-miR-6081
- hsa-miR-4695-5p
- hsa-miR-6808-5p
- hsa-miR-7157-5p
- hsa-miR-485-5p
- hsa-miR-4310
- hsa-miR-4478
- hsa-miR-5008-5p
- hsa-miR-219b-3p
- hsa-miR-5193
- hsa-miR-5088-3p
- hsa-miR-302d-5p
- hsa-miR-302b-5p
- hsa-miR-590-3p
- hsa-miR-302f
- hsa-miR-6165
- hsa-miR-301a-3p
- hsa-miR-371a-5p
- hsa-miR-4680-5p
- hsa-miR-107
- hsa-miR-4530
- hsa-miR-769-3p
- hsa-miR-4753-3p
- hsa-miR-192-3p
- hsa-miR-892b
- hsa-miR-103a-3p
- hsa-miR-6891-5p
- hsa-let-7g-3p
- hsa-miR-6886-3p
- hsa-miR-502-5p
- hsa-miR-4775
- hsa-miR-4539
- hsa-miR-490-3p
- hsa-miR-34a-5p
- hsa-miR-4517
- hsa-miR-4687-3p
- hsa-miR-5582-5p
- hsa-miR-4768-3p
- hsa-miR-3120-3p
- hsa-miR-425-5p
- hsa-miR-4667-3p
- hsa-miR-642a-3p
- hsa-miR-940
- hsa-miR-4519
- hsa-miR-6771-5p
- hsa-miR-650
- hsa-miR-6746-5p
- hsa-miR-1184
- hsa-miR-3690
- hsa-miR-5191
- hsa-miR-7160-5p
- hsa-miR-4700-3p
